# trans-synaptic signaling by BDNF, modulating synaptic transmission

Organism: Homo sapiens
Source: SynGO expert annotations, shown on human orthologs

Genes annotated directly (4):
- BDNF (brain derived neurotrophic factor): (Intact tissue, Cultured neurons, Antagonist / agonist, Whole-cell patch clamp, Field recordings) PMID 19448629
- NTRK2 (neurotrophic receptor tyrosine kinase 2): (Intact tissue, Genetic transformation, Electron Microscopy) PMID 24991961
- PLAT (plasminogen activator, tissue type): (Intact tissue, Genetic transformation, Field recordings) PMID 15486301
- PLG (plasminogen): (Intact tissue, Cell-free system, Genetic transformation, Field recordings, Western blot) PMID 15486301

Further genes annotated to more specific terms (2):
SLITRK5, SYT4

Identifier: GO:0099183
Parent terms: under trans-synaptic signaling
Child terms with annotated genes: regulation of trans-synaptic signaling by BDNF, modulating synaptic transmission (2)
